Gene set: Erythrocyte Count
Species: Homo sapiens
Database: Enrichr library PhenGenI Association 2021
Set type: genes mapped to variants associated with a trait
Resource: https://www.ncbi.nlm.nih.gov/gap/phegeni

Genes (752):
ZNF430 CRADD SYCN LINC02913 OR52E3P NUDT19P3 LINC00708 RPSAP20 LINC00368 TENM2 PPP1R2P6 TSG1 NME4 LINC00290 FZD7 C2CD4C MLKL RPL12P5 OR52I2 RNA5SP222 CTBP2P5 RTN3P1 OR5H8 P2RX6 ATXN1
VN1R88P ASB5 VGLL2 RNA5SP271 LRRC40 IL2RA ZNF365 GALNT14 COX6CP6 HECTD4 ZNF726 RPS7P7 MIR3662 CACNA2D1 EBF1 ZNF140 GNAI2P2 LINC00856 DENND4A KCNN2 PPM1H FIG4 HBZP1 LINC00317 UBE2L3
RPSAP23 DLG1 RBM48P1 MPPED1 OR51P1P PTPRU LUZP2 CDK15 ARID1A RPL7P28 TIMM23 BPIFC SMARCA2 MACROD2 MIR8062 OR52N2 GUCY1A2 DOCK4 KCNQ3 MS4A18 MRPS35P3 KCTD13 CNTLN AGBL2 HSPB8
BCKDHB OR52S1P STARD4-AS1 INS-IGF2 THAP3 EEF1A1P35 H2BC17 SLC8A1-AS1 MIR3692 TLE4 PCP4 LOC100507053 GLYR1 CBLN2 OR52E2 LINC00662 DSTNP5 KRT36 HGF TRIM68 DISC1FP1 PARD3B MIR3151 CERS6 RPL21P2
KIRREL3-AS3 TRAPPC8 COL15A1 MIR1297 FAM32CP ICOS DLC1 ADTRP ERC2 FOXK1 NPM1P18 HECA RGS5 H1-6 ERBB3 H2AC17 NFE2 LOC102724359 MICAL2 LINC00906 GATA3 LINC00963 HBE1 ABCC4 RNGTT
CDRT15P1 MIR7160 SURF6 MARCHF8 RSPH14 MTND4P13 TAFA5 KITLG AQP12B MIB1 CDH2 NELL1 FNBP4 CD200R1L USH2A AOAH-IT1 SLC16A9 PTPRM PLA2G6 ZNF702P ZNF10 OR52H2P PPIAP20 SLC35F4 SRSF10P2
SEMA6A HMX1 TBC1D22A ARHGAP15 CCDC179 DGKB ZNF221 NTMT1 TCP10L2 METTL21C ARL2BPP8 KCNJ15 PARD3 OR51D1 NAV3 TTK DBF4P2 CAPN13 LVRN DOCK9 SMOC2 ME3 ARHGAP12 AGBL1 OR52E6
SGPL1 OR52Z1 INTU ELOBP3 ZAN AARS2 HSPA9P2 RARB RPS26 OR2W3 NLRC5 UBA52P9 SSPN LRP3 RPL30P13 OR51N1P NR5A2 OR51M1 LRRC74BNL TAB2 KLF6 IFTAP LOC339622 CITED2 AGR2
CLVS1 LUC7L THBS2 ZNF385D RNU7-51P LOC100505635 MS4A8 GABBR2 ST8SIA2 OR51I2 UBQLN3 RPS3AP49 RPSAP48 TSN TOMM22P4 TMCC2 ZNF709 RPL36AP16 POM121L13P LOC101928272 CCNQP1 NAF1 PRKCE PWRN2 TBX1
LINC01565 FOXJ3 PTMAP8 WNT3 PPL KSR2 UST PHF13 MGAT5B RPS12P10 MIR1976 OR52J2P SCARNA27 IRF2 ASS1P13 CERK OR51A8P GTSCR1 OR51B6 RPL12P40 PITRM1-AS1 REL PRSS23 RNU4ATAC2P OR2L13
ABO UBQLNL TUSC1 LEF1-AS1 OR2M2 PCCA MAPRE1P1 PTCHD3P3 LOC101928404 UQCRHP4 NFASC HNRNPLP2 HSP90AB7P ADAMTS9-AS2 RPS26P32 SQOR MYB OR5K4 CRYBB3 RPS15AP20 OR51A7 LINC00558 NMTRL-TAA2-1 SFRP1 PES1P1
DAAM2 PPFIBP2 HBD ARHGAP24 PARVB RPL7AP12 OR51H1 LINC02694 GC ADAM20P3 TNRC18 RHOF CRPPA ARK2N MXD1 NCOA4 LINC00323 CASC15 FGF7P3 GATA2 ARF4P5 OR51J1 MED30 ACTL6B CAB39L
RASA2 ERG KRT35 GRB14 TMEM182 ETAA1 CDH20 CDK1 LRFN2 MAGI1 CNTNAP5 VAMP4 EIF4BP1 OR51F2 OR51G2 SESN3 MOB3B E2F7 RPS2P21 KCNC4 CD200R1 RPS26P52 OR52E1 BNIP3P40 GRM7
LOC101927740 EI24P4 OR51H2P ZNF605 KRT18P6 GRXCR1 SYT1 APOOP5 FLOT2 FH RCL1 OR51F1 MS4A15 PTMAP5 MPP1 CMTM7 FNTB HTR1A THAP12P9 LL22NC01-81G9.3 CCDC162P IKZF1 FRYL ZNF525 CD247
TFRC RPL18P9 ZFYVE9P2 CRACD HIVEP1 KCNC4-DT LRRK2 ZMAT4 LOC101927768 DPYSL2 GAB4 OR52D1 LOC100506498 RNASEH2A LOC102724846 ZNF254 DYNC1I1 LGR6 PBX3 PACSIN1 SCG2 ZFP64 KRT8P37 TMTC3 SNORD3P3
PLPP3 PCDH15 PARP1P1 MIR1204 ACOXL LPP PRDX4P1 HBG1 LOC101927844 CDC42 MAX PRL MOSPD3 MARK2P11 FHIT LOC643339 HAVCR1P1 MTND5P5 ZNF268 FZD6 MIR548H3 STK24 HBB TMED10P2 RPSAP34
CDO1 SLC37A3 PNPT1P2 MIR924HG SPATA4 SLC35B3 ISCA1P1 OTOS ELOCP3 SPRED2 VN1R9P MIR8054 UNC93A ST13P20 SNX9 NRG3 GPR151 CPZ EEF1A1P10 CARMIL1 DNAJA1P4 TOR3A PCBP2P3 G6PD HBBP1
RBM38 IGSF11 ILDR2 ASPRV1 HSPE1P16 BCL11A SMOC1 GLDC GPR137B GSAP CCDC175 CYCSP17 GPR35 CCND2 SLCO3A1 RNA5SP173 RPL38P1 RBPMS PEMT NRXN3 KCNB2 JOSD2 MIR4732 RNA5SP56 RPS7P10
RTN1 PAX3 RIN2 COPS8 AADACL2-AS1 DBF4P1 ATP2B2 MIR548BA TMPRSS6 NBAT1 HBG2 ARHGAP16P MIR3659 CECR2 ZDHHC19 LINC01182 HIGD1AP2 CIMAP1B CNTN4 ABCA13 IFNL3P1 RASD1 MIR1233-1 KIT MIR3201
RPL23P11 LDHBP3 AKR1B1P1 MYC ITPR2 RAB7A MRPS36P2 TTC23 MICA NDN MRTFB CKAP5 GRIP1 CHURC1-FNTB KRTAP16-1 CECR3 KCNIP1 PDS5A FAM177A1P1 YTHDC2 RNA5SP196 ZNF816 GNA12 DAPK1 KAT6B
SEMA6D PRKG1 IGLC7 KRTAP17-1 GNB1L PMAIP1 CD86 KRTAP9-7 SOX17 MEAF6 LINC01512 ZHX2 OR51S1 RHOBTB1 CCDC85A MIR6854 GLUD1P4 SDCBPP2 DNAH14 CHCHD2P9 MAEL LINC00934 MIR3924 VN1R89P C16orf82
TBC1D1 UHRF2 SLC25A1P5 CSMD1 LINC02872 PNMA2 ABCC3 TUBB6P1 HDAC2 FRK ZNF423 SPTA1 UNC5CL ABTB2 OR52I1 RPL22L1 PPARGC1A ASPDH HNRNPA1P20 PSMC1P12 GPC1 ADAMTSL3 KRT18P40 OR52R1 MTUS2
LINC00210 OR51A10P CRHR1 GSTM1 LOC400800 RPL7P45 EEF1A1P37 ANXA4 HMGB1P1 ATP5PBP6 RPL7P13 SUMO2P20 NEDD1 MGC27345 LSM3P2 SLC30A8 SLC39A8 LOC101927763 RPS23P4 XPO7 MIR3667HG AK4P5 CELF1 BSPRY GALNT18
OR51K1P OR52J3 AHCYP3 HBZ TPD52L3 IZUMO3 GYPC TUBGCP6 TMEM120B RPL35P8 OR51V1 RNU105C BANK1 LINC02915 MVB12B NCAM2 ZNF564 NUDT19 RUNX1T1 ELMO1 IFITM8P SINHCAFP2 ACKR3 LMO4 YTHDF3
RPL7AP50 GNPATP MIR492 SDHAP3 CSMD3 ZFYVE9 RPS2P27 OR52Y1P HPD LRRC30 OR52B5P SMOX KRT32 RPL36P6 CSTPP1 AP1S3 POU2F1 ETS1 ADH4 ATP6V1G1P7 PDGFRA AVL9 FMN1 RAB32 REL-DT
SH3GL1 TERT DAO CCND3 TFR2 RPL34P8 RPL18P4 SOD2P1 DST TRIM58 LOC101927605 IFNLR1 HS3ST5 SPATA20P1 AVPR1A MRPL11P3 MFSD11 THRB NFXL1 CDYL2 DCST2 GPHB5 OR51A3P LINC01140 BNIP3P20
BNIP3P17 VDR GRHL3 LRCH1 CYRIA LOC101929231 FAT3 RTBDN GALNT12 FGFR3P2 PLCL2 RPS29P13 RPL7AP56 LINGO2 TSHZ2 LRMDA ATP6V1E1P2 TOMM7 C1D ISCA1P3 HFE OLAH LOC401478 FBXO7 NEGR1
NPFFR2 SPRY4 RPS2P38 CNTN5 OR51G1 DNAJC5B SNRPEP5 RNPC3 FTH1P5 GLUD1P5 HIVEP2 DPY19L2 RNA5SP94 LEP LOC101927421 OR52H1 OR51Q1 OR11H4 SPATS1 FSTL4 NDUFS5P4 CRYBB2 CMC2 LMCD1-AS1 LINC00299
FAF2 SLC14A2 NPRL3 SPNS3 YRDCP3 KRT43P RPS3AP4 UBE2CP1 PPM1L HMGN2P27 LOC101927179 MIR4432 MIR216B PTPRD TDRP ACTBP8 NPAS2 FGF9 LOC285766 ADRA1B UBN1 RRP15 ERICH5 QKI BAALC
ARIH2P1 NAV2 ALDH2 TBC1D2 GCDH PRDM16 MATN1 ADRA1D NUAK2 RPS2P9 C6orf118 TRT-AGT1-3 KRTAP29-1 TMED7 FAM234A KIAA0087 SPMAP2 RPL21P72 SYNE1 RNA5SP225 OR51I1 ALX4 EPDR1 COL6A6 LINC00885
PHF5AP5 PLS1
